Disease: Lyme disease
Species: Xenopus tropicalis
Database: Alliance of Genome Resources disease annotations
Description: A primary bacterial infectious disease that results in infection, has material basis in Borrelia burgdorferi, which is transmitted by blacklegged tick (Ixodes scapularis) or transmitted by western blacklegged tick (Ixodes pacificus). The infection has symptom fever, has symptom headache, has symptom fatigue, and has symptom skin rash called erythema migrans. If left untreated, infection can spread to joints, the heart, and the nervous system.
Identifier: DOID:11729
Synonyms: Bannwarth syndrome; Bannworth's syndrome; Lyme arthritis; Lyme borreliosis; neuroborreliosis; neurological Lyme disease
Parent terms: is a primary bacterial infectious disease; is a Tick-Borne Diseases; is a Borrelia Infections
Evidence codes: IEA electronic annotation

Associated genes (14):
- ccl20 (C-C motif chemokine ligand 20): marker via orthology, IEA based on CCL20 (Hsa)
- ccl20.2 (C-C motif chemokine 20 gene 2): marker via orthology, IEA based on CCL20 (Hsa)
- ccl20a (C-C motif chemokine 20): marker via orthology, IEA based on CCL20 (Hsa)
- cd40 (CD40 molecule, TNF receptor superfamily member 5): marker via orthology, IEA based on CD40 (Hsa)
- cd40lg (CD40 ligand (TNF superfamily, member 5, hyper-IgM syndrome)): marker via orthology, IEA based on CD40LG (Hsa)
- cxcl2 (C-X-C motif chemokine ligand 2): marker via orthology, IEA based on CXCL8 (Hsa)
- cxcl8a (C-X-C motif chemokine ligand 8a gene 1): marker via orthology, IEA based on CXCL8 (Hsa)
- cxcl8a.2 (C-X-C motif chemokine ligand 8a gene 2): marker via orthology, IEA based on CXCL8 (Hsa)
- cxcl8b.2 (C-X-C motif chemokine ligand 8b gene 2): marker via orthology, IEA based on CXCL8 (Hsa)
- il1b (interleukin 1 beta): implicated via orthology, IEA based on Il1b (Rno)
- LOC101731336 (urokinase plasminogen activator surface receptor-like): marker via orthology, IEA based on PLAUR (Hsa)
- LOC101731406 (urokinase plasminogen activator surface receptor-like): marker via orthology, IEA based on PLAUR (Hsa)
- LOC105946938 (interleukin-1 beta-like): implicated via orthology, IEA based on Il1b (Rno)
- LOC116412419 (uncharacterized transmembrane protein DDB_G0289901-like): marker via orthology, IEA based on PLAUR (Hsa)
